GO term: tRNA modification
Species: Candida tropicalis MYA-3404
Database: Gene Ontology annotations
Description: The covalent alteration of one or more nucleotides within a tRNA molecule to produce a tRNA molecule with a sequence that differs from that coded genetically.
Identifier: GO:0006400
Parent terms: is a tRNA processing; is a RNA modification
Child terms with annotated genes: tRNA wobble base modification (2); tRNA methylation (1); wybutosine biosynthetic process (1); tRNA thio-modification (2); cyclic threonylcarbamoyladenosine biosynthetic process (1)
Aspect: biological process
Evidence codes: IEA electronic annotation

Genes annotated directly (3):
- CTRG_00433 (tRNA (guanine46-N7)-methyltransferase): acts upstream of or within, IEA
- CTRG_01147 (uncharacterized protein): acts upstream of or within, IEA
- THG1 (tRNA guanylyltransferase): acts upstream of or within, IEA

Further genes annotated to more specific terms (6):
- CTRG_01094 (tRNA threonylcarbamoyladenosine dehydratase)
- CTRG_05956 (tRNA 1-methyladenosine methyltransferase subunit)
- NCS2 (Ncs2p)
- TRM12 (Trm12p)
- CTRG_04125 (ubiquitin-related modifier)
- MTO1 (tRNA modification protein)
